Organism: Homo sapiens
Source: miEAA, NPInter mature

microRNAs (1):
hsa-miR-106a-3p

microRNA set: RP11-70F11.8
